# developmental and epileptic encephalopathy 67

Organism: Danio rerio
Source: Alliance of Genome Resources disease annotations
Evidence codes: IEA electronic annotation

A developmental and epileptic encephalopathy characterized by onset in the first months of lifes of seizures, global developmental delay with impaired motor and intellectual development, poor or absent speech, movement disorders, and stereotypic or autistic behavior that has material basis in heterozygous mutation in the CUX2 gene on chromosome 12q24.11-q24.12.

Associated genes (2):
- cux2a (cut like homeobox 2a): implicated via orthology, IEA based on CUX2 (Hsa)
- cux2b (cut like homeobox 2b): implicated via orthology, IEA based on CUX2 (Hsa)

Identifier: DOID:0112203
Synonyms: CUX2-related condition; DEE67; early infantile epileptic encephalopathy 67; EIEE67
Parent terms: is a early infantile epileptic encephalopathy; is a autosomal dominant disease; is a developmental and epileptic encephalopathy
